Disease: type 2 diabetes mellitus (part 1 of 2)
Species: Mus musculus
Database: Rat Genome Database disease ontology annotations
Description: A diabetes mellitus that is characterized by high blood sugar, insulin resistance, and relative lack of insulin.
Identifier: DOID:9352
Synonyms: adult-onset diabetes mellitus; diabetes mellitus, noninsulin-dependent, late-onset; Diabetes Mellitus, Type II; Diabetes mellitus with hyperinsulinemia; insulin-resistant diabetes mellitus; Ketosis-Resistant Diabetes Mellitus
Parent terms: is a diabetes mellitus
Child terms with annotated genes: lipoatrophic diabetes mellitus (3); diabetic angiopathy (209); Type 2 Diabetes Mellitus 5 (1); Noninsulin-Dependent Diabetes Mellitus with Deafness (3); Type 2 Diabetes Mellitus 1 (3)
Evidence codes: EXP inferred from experiment; IAGP association of genotype and phenotype; IDA direct assay; IEP expression pattern; IMP mutant phenotype; ISO sequence orthology

Genes annotated directly (612):
- Acads: ISO from ClinVar PMID:18523805
- Kdr: ISO PMID:17898089
- Ahsg: ISO PMID:18633113 | susceptibility, ISO PMID:18316360
- Pdx1: IAGP PMID:9637677; IEP PMID:9075799; IMP PMID:19371350; 8 more
- Avp: ISO PMID:17940875
- Itgam: ISO PMID:21699626
- Mir146b: ISO PMID:29374012
- Psmg2: ISO from ClinVar PMID:28492532
- Tgfbr2: ISO PMID:11947899; ISO from ClinVar PMID:21270064
- Hmgcr: ISO PMID:15312879; ISO PMID:17870053
- Ffar1 (free fatty acid receptor 1): ISO PMID:19758793 | ameliorates, ISO PMID:19401434
- Apoa1: ISO PMID:18079481; ISO from ClinVar PMID:25741868; ISO PMID:9649952
- Mir205: ISO from CTD PMID:28545106
- Star: ISO PMID:18481435
- Psmd6: ISO from CTD PMID:22158537
- Dcn: ISO PMID:18414424
- Calca: IEP PMID:19816194; ISO PMID:17151309
- Lrsam1: ISO from ClinVar PMID:25741868
- Hp: ISO from CTD PMID:16506275 | treatment, ISO PMID:19996384
- Ogg1: ISO PMID:12003641; ISO from CTD PMID:22652274
- Gfpt2: susceptibility, ISO PMID:14764791
- Hpx (hemopexin): ISO from CTD PMID:16506275
- Adra2b: ISO PMID:17277585 | onset, ISO PMID:17039423
- Cdk4: ISO PMID:18678431
- Gnb3: ISO from CTD PMID:12511541; ISO PMID:18656447
- H1f4: ISO from ClinVar PMID:23945933
- Pln: ISO PMID:22621761
- Itln1: ISO from CTD PMID:23555749
- Gpt2: ISO PMID:25865565
- Klf11: ISO from ClinVar PMID:15774581; ISO PMID:15774581
- Plat: IEP PMID:16038272; ISO PMID:10899350; ISO PMID:14693179; 3 more
- Soat1: IEP PMID:26606676
- Ednrb (endothelin receptor type B): ISO from CTD PMID:16387788; ISO PMID:19286964
- Dcx: ISO PMID:18982449
- Trpc1: ISO PMID:20337661
- Crem: ISO PMID:16772326
- Pik3cb: treatment, ISO PMID:11812753
- Ccn2: ISO PMID:19902320
- Srebf2: ISO PMID:15644403
- Npy: ISO PMID:15926114
- Edn1 (endothelin 1): ISO from CTD PMID:16387788; ISO PMID:19286964; ISO PMID:19581418
- Mir204: ISO from CTD PMID:28545106
- Ccdc92: ISO from CTD PMID:28869590
- Rbpj: ISO from ClinVar PMID:25741868; ISO from ClinVar PMID:29924900
- Btc: ISO PMID:16306376 | susceptibility, ISO PMID:15793259
- Gstp1: susceptibility, ISO PMID:20739761
- Ghr (growth hormone receptor): ISO PMID:17537658
- Cyp1a2: ISO from CTD PMID:22244987
- Apoe: ISO from ClinVar; ISO from GAD PMID:15118671; ISO PMID:18950899
- Bhmt: ISO from CTD PMID:23665415
- Bcl2l1: ISO from CTD PMID:16959961
- Atp5f1b: ISO PMID:21117707
- Kcnn4 (potassium intermediate/small conductance calcium-activated channel, subfamily N, member 4): ISO PMID:21463632
- Vdr: ISO from GAD PMID:15118671
- Fgf2: ISO PMID:18279437
- Parl: ISO PMID:20444421 | onset, ISO PMID:19185381
- Mir29b-1: ISO PMID:29374012; ISO PMID:33116722
- Lmna: ISO PMID:17327437
- Nfkb1: ISO from CTD PMID:17107852
- Ccl5: ISO PMID:17966842
- Mat1a: ISO from CTD PMID:23665415
- Mir151: ISO from CTD PMID:28545106
- Fancg: ISO from ClinVar PMID:25741868
- Vcam1: ISO PMID:18619052
- Cxcl10: ISO PMID:19187771
- Ncoa6: ISO PMID:16738321
- Ccl2 (C-C motif chemokine ligand 2): ISO PMID:18388116 | treatment, ISO PMID:25899686
- Hmga1: IAGP from MouseDO; ISO from ClinVar; ISO from CTD PMID:23512162 | susceptibility, ISO from OMIM
- F3: ISO PMID:17785358
- Hspa4: ISO PMID:22349026
- Ager: ISO PMID:11884895; ISO PMID:19735169; ISO PMID:21067572; 1 more | treatment, IDA PMID:23630304
- Casp3: ISO from CTD PMID:15531508; ISO PMID:19100955
- Bdnf: ISO PMID:17151862
- Braf: ISO from CTD PMID:28869590
- Kcnmb1: ISO PMID:18790848
- Pth: ISO PMID:22777106
- Hnf1b: ISO from OMIM; ISO from ClinVar PMID:10672455; ISO from ClinVar PMID:12148114; 2 more | susceptibility, ISO PMID:11317673
- Mir17hg: ISO from CTD PMID:28869590
- Ednra: ISO from CTD PMID:16387788; ISO PMID:19286964
- Pam: ISO from CTD PMID:24464100
- Pcsk9: ISO from ClinVar PMID:17316651
- Src: ISO PMID:15542065; ISO PMID:19230846
- Nppa: IEP PMID:19675071
- Kmt2d: IMP PMID:23826075
- Abcg2: ISO PMID:25152023
- Adrb2: ISO from GAD PMID:15118671
- Slc1a2 (solute carrier family 1 (glial high affinity glutamate transporter), member 2): ISO from CTD PMID:30718926
- Ppp2ca: ISO PMID:22087313
- Mir221 (microRNA 221): ISO from CTD PMID:28545106
- Ctnna1: ISO from ClinVar PMID:28492532
- Sgcg: susceptibility, ISO PMID:28123479
- Mir339: ISO from CTD PMID:28545106
- Gch1: ISO PMID:25369080
- Neurod1: ISO PMID:10545951; ISO PMID:11719843; ISO from CTD PMID:16123366; 3 more | onset, ISO PMID:16773428 | susceptibility, ISO from OMIM
- Adipoq: IMP PMID:19708766; ISO from CTD PMID:12114044; ISO PMID:16822679; 5 more
- Gja1: ISO PMID:21573906
- Mir125b-1: ISO from CTD PMID:24478399
- Nr1h3 (nuclear receptor subfamily 1, group H, member 3): ISO PMID:28871240
- Gstt1: susceptibility, ISO PMID:17979505
- Mki67: ISO PMID:20045412
- Il1rn: disease progression, ISO PMID:21205020 | susceptibility, ISO PMID:17069782
- Parp1 (poly (ADP-ribose) polymerase family, member 1): ISO PMID:15895395
- Agrn: ISO from ClinVar PMID:28492532
- Flt1: IEP PMID:17823371
- Ugt1a1: ISO PMID:23545594
- Sorbs1: ISO PMID:11532984
- Serpinc1: ISO PMID:7974333
- Nod2: ISO from ClinVar PMID:11385576
- Rbfox2: ISO PMID:27239029
- Brca2: ISO from ClinVar PMID:25741868
- Hba-a1: ISO from CTD PMID:16632892
- Mir195a: ISO from CTD PMID:24478399
- Pik3cg: ISO from CTD PMID:31626838
- Col3a1: ISO PMID:20836762
- Mapk3: IEP PMID:28757391; ISO PMID:21911753; ISO PMID:27259299 | treatment, IMP PMID:26860984; ISO PMID:19164460
- Chek2: ISO from ClinVar PMID:10617473
- Adm: ISO PMID:17557032
- Prkcz: ISO PMID:26398746
- Cel: ISO PMID:16369531; ISO from ClinVar PMID:25741868
- Cnr1: ISO PMID:18678611
- Kcnj11: ISO from ClinVar PMID:10559219; ISO from ClinVar PMID:11318841; ISO PMID:15565284; 5 more
- Hsd3b2: ISO PMID:18481435
- Ube2e2: ISO from CTD PMID:20818381 | susceptibility, ISO PMID:27281273
- Crhr1 (corticotropin releasing hormone receptor 1): ISO PMID:20472052
- Srebf1: ISO PMID:16772326; ISO PMID:19357831 | susceptibility, ISO PMID:18692268
- Notch2: ISO from CTD PMID:18372903
- Lonp1: ISO from ClinVar PMID:28492532
- Dnm1l: treatment, ISO PMID:21820301
- Fasl: ISO PMID:16691186
- Sfrp4: ISO from CTD PMID:23140642
- Mtnr1b: ISO from ClinVar; ISO from CTD PMID:19060907; ISO PMID:19060908 | susceptibility, ISO from OMIM
- Cdkal1: IAGP from MouseDO; ISO from CTD PMID:17460697; ISO PMID:18633108; 2 more
- Jazf1: ISO from CTD PMID:18372903
- Mlxipl: ISO PMID:30029691
- Mir10b: ISO from CTD PMID:28545106
- Egfr (epidermal growth factor receptor): ISO from CTD PMID:22238402
- Mir192 (microRNA 192): ISO from CTD PMID:24478399
- Maea: ISO from CTD PMID:22158537
- Mmp1b: ISO PMID:19506087; ISO PMID:19951028
- Angpt2: ISO PMID:15823283
- Mir155: ISO PMID:27711113; ISO PMID:30852102
- Atf3 (activating transcription factor 3): ISO from CTD PMID:16123366
- Shbg (sex hormone binding globulin): ISO from CTD PMID:21982312 | susceptibility, ISO PMID:19657112
- Pon2: ISO PMID:10677395; ISO PMID:18776646
- Igfbp3: ISO PMID:16005252
- Gpx1: ISO from CTD PMID:16123366
- Dsp: ISO from ClinVar PMID:25741868
- Kcnu1: ISO from CTD PMID:28869590
- Cyp2c29: treatment, ISO PMID:32742601
- Klf14 (Kruppel-like transcription factor 14): ISO from CTD PMID:29632379
- Fkrp: ISO from ClinVar PMID:28492532
- Pck1: IMP PMID:18443203; ISO PMID:17242918; ISO PMID:19070910
- Pcsk2: ISO from CTD PMID:16123366; ISO PMID:7698505
- mt-Ta: ISO from ClinVar PMID:16476954
- Syt4 (synaptotagmin IV): ISO PMID:22939844
- Ext2: ISO from ClinVar PMID:25741868
- Aldh2: ISO PMID:15563966
- Epo: ISO PMID:16911620; ISO PMID:16936148
- Il6: ISO from CTD; ISO from OMIM; ISO PMID:18573122; 3 more
- Ucp1: ISO PMID:11317671
- Fgfr1: IMP PMID:22174314
- Ide: IMP PMID:12634421; ISO PMID:10958757; ISO PMID:12765971; 1 more
- Agap2: IMP PMID:20068140
- Drd2 (dopamine receptor D2): ISO PMID:18834717
- Akt2: IAGP from MouseDO; IMP PMID:11387480; IMP PMID:19289493; 6 more
- Bbs1: ISO from ClinVar PMID:25741868
- Apln: ISO PMID:18484561
- Ets1: IMP PMID:19225563; ISO PMID:19225563; ISO from CTD PMID:30718926
- G6pdx: ISO PMID:12853069
- mt-Co2: ISO PMID:14563825
- Cyp1a1: ISO PMID:11996959
- Plekha1: ISO from CTD PMID:28869590
- Il13ra1: ISO from CTD PMID:30718926
- Insr: IDA PMID:19251743; ISO from ClinVar; ISO PMID:17050616; 4 more | treatment, IDA PMID:19224872; ISO PMID:19251743; ISO PMID:23700236
- Cyp11a1: ISO PMID:18481435
- Mir223: IEP PMID:31118273 | severity, IMP PMID:31118273
- Cst3: ISO PMID:19887833
- Gp2: ISO from CTD PMID:30718926
- Vps26a: ISO from CTD PMID:21874001 | susceptibility, ISO PMID:27281273
- Smad4: treatment, ISO PMID:25017203
- Lnpep: ISO PMID:11701721; ISO PMID:16967782
- Nr0b2 (nuclear receptor subfamily 0, group B, member 2): ISO PMID:18781616
- Cep290: ISO from ClinVar PMID:25741868
- Mpst: ISO PMID:20127051
- Stx1a: ISO PMID:22939844
- Slc2a4: IAGP from MouseDO; IEP PMID:18653321; ISO from CTD PMID:11947963; 1 more
- Pax6: ISO from CTD PMID:16123366; ISO PMID:16772326
- Cyp11b2: ISO PMID:18771471
- Tcf7l2: IEP PMID:19386626; ISO PMID:16772326; ISO from CTD PMID:17460697; 2 more | susceptibility, ISO from OMIM; ISO PMID:19482368
- Mir92b (microRNA 92b): ISO from CTD PMID:28545106
- Gal: ISO PMID:15735230
- Prkaa2: susceptibility, ISO PMID:16567511
- Mir432: ISO from CTD PMID:28545106
- Fbn1: ISO PMID:20836762
- Clps: susceptibility, ISO PMID:16189801
- Gnas: ISO from ClinVar PMID:11784876
- Tnfrsf13b: ISO from ClinVar PMID:16007086
- Prkn (parkin RBR E3 ubiquitin protein ligase): ISO PMID:28573460
- Acot2: ISO PMID:16979414
- Igf1r: ISO PMID:17476475; ISO PMID:18986336
- 2210016L21Rik: ISO from ClinVar PMID:25057215
- Bglap (bone gamma carboxyglutamate protein): ISO PMID:15747054
- Kcnk16: ISO from CTD PMID:22158537
- Plaur: onset, ISO PMID:22050462
- Hdac2 (histone deacetylase 2): IEP PMID:19553350
- Tnf: ISO PMID:20559450; ISO from CTD PMID:24513509; ISO PMID:28843383
- H19: sexual dimorphism, ISO PMID:33116722
- Apoc1: ISO PMID:3757210
- Pik3r1: ISO PMID:18443201 | susceptibility, ISO PMID:14551916
- Zfand3: ISO from CTD PMID:22158537
- Stk11: ISO from ClinVar PMID:25741868
- Ccnd2: ISO from CTD PMID:24464100
- Cdo1 (cysteine dioxygenase 1, cytosolic): ISO from CTD PMID:23665415
- Abcb1a: ISO PMID:19470683
- Fgb: ISO PMID:7974333
- Hbb-b1: ISO PMID:36743921 | treatment, ISO PMID:19885177; ISO PMID:29342984
- Pappa: ISO PMID:17728480
- Sdccag8: ISO from ClinVar PMID:25741868
- mt-Nd1: ISO from ClinVar; ISO PMID:14563825; ISO PMID:15265369; 1 more
- Pomc: ISO from ClinVar PMID:25741868; ISO PMID:33057655
- Kif6: sexual dimorphism, ISO PMID:25629058
- Crp: ISO PMID:16764962
- Irs1: IAGP from MouseDO; ISO from CTD PMID:10430617; ISO from ClinVar PMID:12679424; 5 more | susceptibility, ISO from OMIM
- Id1: ISO from CTD PMID:16123366
- Acp1 (acid phosphatase 1, soluble): ISO PMID:15281007
- Itga2: ISO PMID:15025679
- Dpp4: ISO PMID:19705345
- F8: ISO PMID:7974333
- Bace2: treatment, IMP PMID:28337562
- Oxct1: ISO PMID:20460097
- Cbs: ISO from CTD PMID:23665415
- Enpp1: ISO from CTD; ISO from ClinVar PMID:10480624; ISO PMID:16025115 | susceptibility, ISO from OMIM
- Cyp2e1: IEP PMID:10679205; ISO PMID:10049703; ISO PMID:12534643
- Mpo: ISO from ClinVar PMID:15108282
- Agtr2: ISO PMID:18463192
- Mir222: ISO from CTD PMID:24478399; ISO PMID:31691506
- P2ry12: ISO PMID:15483100
- Rnf6: ISO from CTD PMID:28869590
- F7: ISO PMID:11689270; ISO PMID:14614217; ISO PMID:15860378; 2 more | susceptibility, ISO PMID:10332679
- Sirt1: ISO from CTD PMID:23834033 | treatment, IMP PMID:18046409; ISO PMID:19549853
- Igf1 (insulin-like growth factor 1): ISO PMID:16005252; ISO PMID:18986336
- Ins2: IAGP from MouseDO; ISO from CTD PMID:11522680; ISO PMID:1569197; 2 more
- Atp2a2: ISO from CTD PMID:16123366; ISO PMID:21216827; ISO PMID:22009485; 1 more
- Pecam1 (platelet/endothelial cell adhesion molecule 1): IEP PMID:21984919
- Retn: ISO from CTD; ISO from ClinVar; ISO PMID:12629116; 4 more | susceptibility, ISO from OMIM
- Reg3b: ISO PMID:24587207
- Ins1: EXP from CTD PMID:19586609
- Gpihbp1: ISO from ClinVar PMID:21816778
- Isl1: IAGP from MouseDO; ISO PMID:11978668; ISO PMID:30341898
- Bmal2 (basic helix-loop-helix ARNT like 2): ISO PMID:17728404
- Tgfb1: ISO PMID:18646321; ISO PMID:24613393
- Cmip: ISO from CTD PMID:28869590
- Kif11: ISO from ClinVar PMID:25741868
- Xrcc1: susceptibility, ISO PMID:30472145
- Igf2r: susceptibility, ISO PMID:16868148
- Atm: ISO from ClinVar PMID:17344846
- Pcsk1: IAGP PMID:18448419; IDA PMID:18941442; ISO PMID:12475375; 1 more
- Apob: ISO PMID:18945923; ISO from ClinVar PMID:26467025 | treatment, ISO PMID:15161783
- Dag1: ISO PMID:16323284
- Mt2: ISO PMID:16518702; ISO PMID:18349110
- Trpc6: ISO PMID:20337661
- Fgf21: ISO from CTD PMID:26797127 | treatment, IEP PMID:21293445
- Mfn2: ISO PMID:16123358
- Aplnr: IEP PMID:17692936
- H2-Aa: susceptibility, ISO PMID:16331578
- Foxa2: ISO PMID:11043867; ISO PMID:16772326; ISO PMID:18797817
- Sctr: ISO from CTD PMID:30718926
- Eif3f: ISO PMID:12875716
- Bad: ISO PMID:23032698
- Nr1h2: ISO PMID:20939869
- Fto: ISO PMID:21294771; ISO from CTD PMID:23104008; ISO PMID:25303482; 2 more | susceptibility, ISO PMID:29154870
- Sdf2l1: susceptibility, ISO PMID:27463508
- Mir141: ISO from CTD PMID:28545106
- Epas1: ISO PMID:17914354
- Lipe: ISO PMID:15609025
- C2cd4a: ISO from CTD PMID:20818381
- Tlr4: IEP PMID:16728431; ISO PMID:19010563; ISO PMID:19395279; 1 more
- Epc2: ISO from CTD PMID:30718926
- Ifng: ISO PMID:18852529
- Hdac1: IEP PMID:19553350
- Nfe2l2: treatment, ISO PMID:23954466
- Cpt1a: ISO from CTD PMID:16123366; ISO PMID:19553925
- Pcx: EXP from CTD PMID:16123366
- Wrn: IMP PMID:18295300; ISO from ClinVar PMID:16673358
- Atp2a3: ISO from CTD PMID:16123366
- C2cd4b (C2 calcium-dependent domain containing 4B): ISO from CTD PMID:20818381
- Mir127: ISO from CTD PMID:28545106
- Casp8: IAGP PMID:17563067; ISO from CTD PMID:15531508
- Nr3c1: ISO PMID:17292727
- Gcgr: ISO PMID:7773293
- Adipor2: ISO PMID:18075289; ISO PMID:18363889; ISO PMID:18548168
- Ung: ISO from ClinVar PMID:17029639
- Kcnq1: ISO from CTD PMID:18711366 | susceptibility, ISO PMID:27281273
- Asl: ISO PMID:16121806
- Glp1r: ISO from ClinVar PMID:25741868; ISO from CTD PMID:30718926
- Snap25: IAGP from MouseDO; ISO from CTD PMID:16123366
- Trpa1: treatment, ISO PMID:31668381
- Irs2: IAGP from MouseDO; IMP PMID:14617753; ISO from CTD; 3 more
- Usp48: ISO from CTD PMID:30718926
- Tnfrsf1a: ISO from CTD PMID:11882518; ISO PMID:20559450
- Apoa2: ISO PMID:19817643; ISO PMID:9649952
- Gpx3: ISO PMID:18936159 | treatment, ISO PMID:24102912
- Bcl2: ISO from CTD PMID:16959961; ISO PMID:23032698
- Gjb2: ISO from ClinVar PMID:10376574
- Lep (leptin): IAGP from MouseDO; ISO from CTD PMID:15070752; ISO PMID:19289493 | susceptibility, ISO PMID:18564365
- Ppara: ISO from CTD PMID:17317762
- Adam17 (a disintegrin and metallopeptidase domain 17): ISO PMID:19581416; ISO PMID:19633828
- Mafa: IAGP from MouseDO; IEP PMID:20424231; ISO PMID:16772326; 1 more
- Cd36: IEP PMID:7544802; ISO PMID:12479587; ISO PMID:15221799; 5 more | severity, ISO PMID:16911630
- Uts2r: IEP PMID:19323985
- Mir122: ISO PMID:27899485
- Stat3: ISO PMID:23043161
- Adra2a: ISO PMID:19965390 | susceptibility, ISO PMID:19965390
- Timp1: ISO PMID:16005367; ISO from CTD PMID:16023759
- Grin3a: treatment, ISO PMID:38028990
- Defb1 (defensin beta 1): ISO PMID:14521940
- Prkaa1: ISO PMID:20054491
- Mir181c: ISO from CTD PMID:28545106
- Slc2a3: ISO PMID:19110659
- mt-Cytb: ISO PMID:7588317
- Kl: ISO PMID:23967103; ISO from CTD PMID:28869590
- Cpe: ISO PMID:23776430 | onset, ISO PMID:11462236
- Cacna1d (calcium channel, voltage-dependent, L type, alpha 1D subunit): ISO PMID:23229155 | susceptibility, ISO PMID:23229155
- F9: ISO PMID:7974333
- Bcl2l11: ISO from CTD PMID:28869590
- B2m: ISO PMID:15127324
- Hspa1b: ISO PMID:15223990
- Pax4: ISO from CTD; ISO from ClinVar PMID:17426099; ISO PMID:17426099 | onset, IMP PMID:12604352 | susceptibility, ISO from OMIM
- Hhex: ISO from CTD PMID:23104008
- Srd5a1: ISO PMID:17884440
- Mir140: ISO from CTD PMID:24478399
- Ccdc78: ISO from ClinVar PMID:25741868
- F12: ISO PMID:7974333
- Tjp1: IEP PMID:16567508
- a: EXP from CTD PMID:8146154; IAGP from MouseDO; ISO PMID:14633851
- Pparg: IMP PMID:18776709; ISO from OMIM; ISO from ClinVar PMID:10381354; 3 more | susceptibility, ISO PMID:18598350
- Zc3hc1: ISO from CTD PMID:28869590
- Ap3s2: ISO from CTD PMID:21874001
- Lipc: ISO from OMIM; ISO from ClinVar PMID:12777476; ISO from CTD PMID:15126514; 1 more | susceptibility, ISO PMID:15656877
- Mmp3: treatment, ISO PMID:23204894
- Agrp: ISO PMID:11554767; ISO PMID:18001323
- Foxo1 (forkhead box O1): IEP PMID:22417654 | treatment, IMP PMID:20736318
- Sdc2: ISO PMID:14976204
- Calm1: ISO PMID:21216827
- Nucb2: ISO PMID:20032201; ISO PMID:22108805
- Hif1a: ISO PMID:12234789; ISO PMID:17914354; ISO PMID:23244125 | susceptibility, ISO PMID:16046581
- Hectd4: ISO from CTD PMID:35713687
- Gip: IMP PMID:18937625; ISO PMID:19056762; ISO PMID:19126188; 1 more
- Mir487b: ISO from CTD PMID:28545106
- Ep300: IEP PMID:23737551
- Adcy5 (adenylate cyclase 5): ISO PMID:12607610; ISO from CTD PMID:20081858
- Chi3l1: ISO PMID:21143859
- Gp6 (glycoprotein 6 platelet): ISO PMID:33076381; ISO PMID:33859620
- Mmp1a: ISO PMID:19506087; ISO PMID:19951028
